Organism: Mus musculus
Source: Gene Ontology annotations
Aspect: cellular component
Evidence codes: IEA electronic annotation; ISO sequence orthology

Genes annotated directly (1):
- Orc6: part of, ISO

Genes annotated directly: part of, IEA; ISO (5):
- Orc1
- Orc4
- Orc2
- Orc3
- Orc5

Further genes annotated to more specific terms (2):
- Mcm2 (minichromosome maintenance complex component 2)
- Lrwd1 (leucine-rich repeats and WD repeat domain containing 1)

GO term: origin recognition complex
A multisubunit complex that is located at the replication origins of a chromosome.
Identifier: GO:0000808
Synonyms: ORC; origin of replication recognition complex
Parent terms: is a protein-containing complex; part of chromosome
Child terms with annotated genes: nuclear origin of replication recognition complex (8)
